# MP0003786 premature aging

Organism: Mus musculus
Source: Enrichr library MGI Mammalian Phenotype Level 3
Set type: genes associated with a phenotype

Genes (43):
- Amhr2 (anti-Mullerian hormone type 2 receptor)
- Arhgap1 (Rho GTPase activating protein 1)
- Bmal1 (basic helix-loop-helix ARNT like 1)
- Brca1 (breast cancer 1, early onset)
- Bub3 (BUB3 mitotic checkpoint protein)
- Cd59b (CD59b antigen)
- Cdkn2a (cyclin dependent kinase inhibitor 2A)
- Cisd2 (CDGSH iron sulfur domain 2)
- Cyp17a1 (cytochrome P450, family 17, subfamily a, polypeptide 1)
- Efemp1 (epidermal growth factor-containing fibulin-like extracellular matrix protein 1)
- Ercc1 (excision repair cross-complementing rodent repair deficiency, complementation group 1)
- Ercc2 (excision repair cross-complementing rodent repair deficiency, complementation group 2)
- Ercc3 (excision repair cross-complementing rodent repair deficiency, complementation group 3)
- Ercc6 (excision repair cross-complementing rodent repair deficiency, complementation group 6)
- Esr1 (estrogen receptor 1 (alpha))
- Fanca (Fanconi anemia, complementation group A)
- Foxo3 (forkhead box O3)
- Fshr (follicle stimulating hormone receptor)
- Hells (helicase, lymphoid specific)
- Kitl (kit ligand)
- Kl (klotho)
- Lmna (lamin A)
- Magel2 (MAGE family member L2)
- Atr (ataxia telangiectasia and Rad3 related)
- Nhlh2 (nescient helix loop helix 2)
- Nkx2-1 (NK2 homeobox 1)
- Nxf2 (nuclear RNA export factor 2)
- Per1 (period circadian clock 1)
- Per2 (period circadian clock 2)
- Pfdn5 (prefoldin 5)
- Polg (polymerase (DNA directed), gamma)
- Pthlh (parathyroid hormone-like peptide)
- Sftpc (surfactant associated protein C)
- Sirt6 (sirtuin 6)
- Sirt7 (sirtuin 7)
- Taf4b (TATA-box binding protein associated factor 4b)
- Terc (telomerase RNA component)
- Timm23 (translocase of inner mitochondrial membrane 23)
- Top3b (topoisomerase (DNA) III beta)
- Tpp2 (tripeptidyl peptidase II)
- Trp53 (transformation related protein 53)
- Trp63 (transformation related protein 63)
- Zmpste24 (zinc metallopeptidase, STE24)
